glial cell proliferation
Homo sapiens, Harmonizome dataset GO Biological Process Annotations 2015

The multiplication or reproduction of glial cells by cell division, resulting in the expansion of their population. Glial cells exist throughout the nervous system, and include Schwann cells, astrocytes, and oligodendrocytes among others. (Gene Ontology, GO_0014009)

Link: http://amigo.geneontology.org/amigo/term/GO:0014009
Set type: biological process

Genes (8):
AREG, CLU, CTNNB1, LGI4, NF2, PTK2B, SOX11, SOX4
